Transcription factor: HLF (HLF transcription factor, PAR bZIP family member)
Species: Homo sapiens
Database: ChEA3, ARCHS4 co-expression library
Content: the 300 genes whose expression follows the factor's most closely across public RNA-seq samples

Co-expressed genes (300):
ITIH2, BPIFB2, SERPIND1, MATN3, ITIH3, AHSG, APOB, SERPINA11, SERPINF2, APOH, DUSP9, SEMA4G, ASGR1, TF, MST1P2, GPC3, A2M, COL27A1, F5, C5, F2, NOTUM, PEG3, ALB, C2,
PROC, AGT, DHRS2, IGF2, SERPINA5, SERPINA7, IGFBP1, CFI, NAPB, ASGR2, CAMK2A, CP, MAN1A1, ADGRG6, BCL2L2, SV2B, NGEF, CLSTN3, FREM1, HYAL1, PAH, KCNJ9, ACSL4, NOMO2, KCNA2,
PPP2R2C, KIF5A, RPS6KA3, SLC17A9, F11, CPLX2, C4A, ADH6, SP5, G6PC1, CAMK2N1, FAIM2, GLUD1, TPPP, PACSIN1, DQX1, MTURN, EHBP1, SYN2, PLCB1, RAPGEF5, HPCAL4, DNM1, SLC12A5, RAPGEF4,
SEC23A, SLC17A7, FMO5, IDS, ACSS3, HNF4A, PHYHIP, ACADSB, PNMA8B, SYN1, RBFOX1, SNTB1, RASGRF2, C3, SLC6A17, MAP1A, SLC13A5, ABCC2, SCAMP5, SMLR1, TMOD2, TMEM181, SNCB, RELN, SLC17A2,
AK5, STX1B, RAB17, MLXIPL, PHF24, CALM3, SYP, EPB41L1, MTSS2, SLC39A14, MST1, SULT4A1, GPT2, CHRD, LYNX1, SERPINA1, CNTNAP1, STXBP1, RIMS3, GRIN1, NDRG4, RAB6B, ATP2B3, RPH3A, NR5A1,
CLSTN1, IQSEC3, FTCD, SLC23A2, ATP1A3, ATP2B2, SNAP91, SYNGR1, DIRAS2, PREPL, PRKAR1B, DNAJC6, SLC38A3, MBNL3, UNC13A, PKP4, DLG4, SELENOP, SLC22A31, APOM, CA11, LGI3, SNAP25, BSN, FMNL2,
PPP3R1, CHN1, ROCK2, CAMK2B, TMEM151B, OLFM1, GRIN2A, AGFG2, GABRA4, GNAO1, SPTBN1, ATP9A, ALDH4A1, HSPA12A, SCN2B, GAS7, CPLX1, NPTXR, BRSK1, NDRG2, GABRD, DLGAP1, CREG2, FBXO31, CALM1,
GABBR1, FGFR4, SORT1, PEBP1, NCS1, FABP1, PIGZ, PSD3, ABCG5, RUNDC3A, KIAA0513, GJB1, RASGRF1, ADAM22, VSNL1, A1CF, KNDC1, CEND1, RAB3A, NCDN, ATRN, ARHGEF25, KIF1A, CPB2, NAP1L2,
PIPOX, ABAT, HPN, CADM2, PRODH2, FRMPD4, FGL1, JPH3, SLC8A2, IGSF1, ZNF365, CDK18, SH3GL2, VAMP2, TEF, DDN, ADCY1, CCDC183, ACSL3, DGKK, YWHAG, CHDH, KCNT1, SYT7, CADM3,
GPR158, TP53INP2, TMEM59L, KIAA1549L, MAPK8IP2, GABRG2, DIRAS1, ELP1, HAPLN4, AMBP, SCN2A, PSD, ASPNAT, CAMKK2, ERBB3, SEZ6L2, FGFR3, ETV4, ST8SIA3, SV2A, FBXO2, MBP, OGDHL, HNMT, PEX5L,
KCNJ4, F7, SNPH, B3GAT1, KLB, KCNS1, DOCK3, FGA, PI4KA, GCKR, SRCIN1, JPH4, ATP1B1, FAM163B, MPPED1, UNC5A, CALN1, RAP1GAP, ABCC6P1, SLC25A23, SHC3, ANK2, CLIP3, ATRNL1, TMT1A,
SPTBN4, GABBR2, ABCG8, PPFIA4, NRXN2, PDXP, SULT2A1, FAM131B, LRTM2, FBXL16, LONRF2, CACNG3, THRA, MAPK8IP1, C4B_2, VWCE, DLG2, MAT1A, HCN1, TM9SF4, IQSEC1, PNCK, TRIM15, SPTAN1, FBXO41
